# zinc chaperone activity

Organism: Dictyostelium discoideum
Source: Gene Ontology annotations
Aspect: molecular function
Evidence codes: IBA biological aspect of ancestor

Binding to and delivering zinc ions to a target protein.

Genes annotated directly (1):
- DDB_G0281589 (COBW domain-containing protein): enables, IBA

Identifier: GO:0140827
Synonyms: zinc carrier activity
Parent terms: is a metallochaperone activity
